cbm
Homo sapiens, Harmonizome dataset GeneRIF Biological Term Annotations

Set type: biological term
Association: gene-biological term associations from literature-supported statements describing functions of genes
Measurement: association by literature curation

Genes (8):
BCL10, AIP, CXCL12, VEGFA, CARD10, CXCL8, MALT1, CARD11
